Cell type: Hair follicle cell, Hair follicle
Species: Homo sapiens
Database: CellMarker 2.0
Cell Ontology: CL:0002559
Papers: Dynamic expression of Runx1 in skin affects hair structure. Mechanisms of development 2006 (PMID 17011173) | Human Hair Follicle Cells with the Cell Surface Marker CD34 Can Regenerate New Mouse Hair Follicles and Located in the Outer Root Sheath of Immunodeficient Nude Mice. International journal of stem cells 2008 (PMID 24855511)
Tissue: Hair follicle
Condition: normal

Marker genes (2):
- CD34 (CD34 molecule): experiment (PMID 24855511)
- RUNX1 (RUNX family transcription factor 1): experiment (PMID 17011173)
